oxalate catabolic process
Saccharomyces cerevisiae S288C, Gene Ontology annotations

The chemical reactions and pathways resulting in the breakdown of oxalate, the organic acid ethanedioate.

Identifier: GO:0033611
Synonyms: ethanedioate catabolic process; ethanedioic acid catabolic process; oxalate breakdown; oxalate catabolism; oxalate degradation; oxalic acid catabolic process
Parent terms: is a oxalate metabolic process; is a dicarboxylic acid catabolic process
Aspect: biological process
Evidence codes: IDA direct assay; IEA electronic annotation; IMP mutant phenotype

Genes annotated directly (1):
- PCS60 (Pcs60p): involved in, IDA PMID:24291261; IMP PMID:24291261; IEA
